Organism: Homo sapiens
Source: ChEA3 tissue library, pancreas
Content: genes co-expressed with the factor in samples of this tissue

Co-expressed genes (300):
AGO3, PUS7L, KANSL1L, ZNF264, BIRC6, CNKSR3, ZNF280D, ZNF382, SMG1P1, FAM241A, RP11-1023L17.1, MDM4, DDHD1, ZNF141, TMEM45A, TIGD1, ABCC9, GPATCH2L, ZNF445, MORC4, ZNF891, CYSLTR1, CCDC30, UBN2, INPP5B,
ORC4, HERC1, RALGAPA1, ATM, ZNF225, SHPRH, ZNF347, ZNF37A, ZNF8, WDPCP, ZNF483, USP33, ZNF549, ATP6V0A2, MTRNR2L8, ZNF791, SYNE1, HYDIN2, TOR1AIP2, ZNF765, SFT2D2, SMG1P3, CSPG4P12, ZNF460, ZNF844,
PHF3, ZNF529, ZNF788P, ASB3, ZNF506, XKR4, EFCAB6, MGA, KPNA5, MTRNR2L10, ZNF793, UNC80, ELF2, ZNF557, UGGT2, BLOC1S6, TPM3P9, ZNF451, N4BP2L2, TULP4, GNRHR2, ZNF426, ZNF19, LRIG2, GOLGA8N,
CDKL5, FRK, USP8, SSBP2, PPIP5K2, ALOX12P2, ZNF611, NAIP, MTRNR2L6, ZNF431, AKAP6, CPLANE1, MLYCD, TBCK, SACK1F, RIMS2, IRGQ, BRWD1, SCAI, KIF6, HLA-DQA1, PARP15, GK5, FTO, CTD-2554C21.2,
WNK3, WHAMMP3, C4orf36, AC073333.1, FBXL20, PCDHGA8, SULT1B1, SMAD2, PDE6A, LCLAT1, MAGI2, MBD5, SLC1A6, ASH1L, GSG1, VPS13C, ZNF605, RP11-124L9.2, ZNF383, ZNF525, OPRM1, ANKRD36BP2, ZNF439, RPAP2, AVL9,
ZNF101, RP11-226E21.4, ZNF585B, SENP5, ATP9B, MCF2L2, ZNF37BP, MTRNR2L1, HELB, ALMS1, RP11-153M7.3, EVI5, DCDC1, REV3L, HERC2P8, RGPD8, OLA1P3, CFAP54, ZNF562, ATXN3, PPP1R9A, POLR1HASP, HERC2P5, ZNF587B, FSIP2,
KMT2C, ZFYVE26, ACSM2A, AP4S1, DNHD1, SMG1P7, ZNF814, PLCD4, FLVCR1, AP000769.1, DNAH6, CLASP2, SCN8A, DST, MIPOL1, CLN5, ODF2L, ASPA, XPNPEP3, CEP350, KIAA0586, SPATA6L, TMEM212, NOPCHAP1, ZC3H14,
ZNF470, EYS, NEDD4, IRAK1BP1, GTF2IP7, ZNF527, CRYBB2P1, ZNF675, ZNF774, MPHOSPH9, SBF2, PCDHGA6, KCNJ6, HTN1, POU6F2, TTN, CFAP69, ZNF519, HELZ, SLC60A2, ZNF766, MTRNR2L12, ZBTB8B, LINC02898, MTO1,
OPHN1, SLC25A16, ZNF493, ASTN2, RP11-307A17.2, ULK4, KIAA1328, CA5B, TOGARAM2, ZNF490, C2CD3, ARHGAP28, ZC3H11D, GOLGA2P5, HTRA4, ZNF407, GPR155, DNM1P51, POTEI, CHD9, ADGRD2, ZNF442, B4GALNT2, FAM227A, EFCAB12,
PCDHA4, TNRC6B, AC017081.1, AC017081.3, H4C16, TRPM7, RP1L1, HYDIN, RNFT2, STK33, CTCFL, LRCH3, STARD9, TTC39B, POU5F2, TUT4, XRN1, ARL17A, ZMYM2, PCM1, PRDM7, PEAK1, RBM28, KLHL33, ANKRD20A3P,
UTS2B, MYO9A, ACSM2B, CHMP1B2P, MEGF11, ARHGAP5, ZNF124, DOP1A, KCTD19, KCNV1, ZNF480, REL, ADCY2, WHAMMP2, CCDC122, NAPG, REDIC1, NCBP3, FAM47E, ZNF528, NPAP1, HINFP, RICTOR, L2HGDH, RP11-455G16.1,
STRC, ZFP14, EFCAB5, DMXL2, FER, TMEM182, GABPB2, GPALPP1, ZNF26, NIBAN3, GARRE1, MPV17L, ZNF548, USP49, VPS13B, RP11-497H16.7, ZNF665, SLC7A14, CACNB4, PATJ, CHRM5, PRR14L, ZNF543, LRRC57, LINC00680

Transcription factor: ZBTB37 (zinc finger and BTB domain containing 37)
